# hypothyroidism

Organism: Homo sapiens
Source: Harmonizome dataset GWASdb SNP-Disease Associations
Set type: disease
Association: gene-disease associations by manual GWAS curation
Measurement: genetic association by data aggregation from genome-wide association and other genetic association studies

A deficiency of thyroid hormone. (Experimental Factor Ontology, EFO_0004705)

Genes (87):
PDE8B, DIO1, PDE10A, LHX3, SH2B3, ATXN2, NFIA, FGF7, PRDM11, NAA25, INSR, HECTD4, VAV3, NRG1, PTPN11, GLIS3, LPCAT2, SHQ1, HLA-B, HLA-DQA1, HLA-DQB1, C6orf15, RECQL5, ZNF804B, ASIC2,
CTLA4, C1QTNF6, MTF1, HCG22, LOC100506999, TSHZ2, INPP5B, HNRNPAB, PFKP, PPP2R2C, CLECL1, RAB20, CALN1, PRKCE, GRIN3A, ZDHHC17, THSD4, PCDH15, GNG2, SNAP47, AGER, BTNL2, CNTNAP2, FOXE1, GTF2F1,
FKTN, VTI1A, RBP4, VMP1, TTLL6, TRIM15, CAPZB, ANKRD26, WHRN, CASC15, YRDC, IL2RA, CLDN2, ARHGEF10, KIRREL3, KLHL29, DCBLD1, CHL1, IGF2BP1, URI1, OPCML, DAAM1, DKK2, TNNT3, CNTN4,
GPC5, SORL1, ERICH1, ERCC5, TAP2, MACROD2, MAN1C1, HCG9, CEP43, LEMD2, CLEC16A, GABBR1

Link: http://jjwanglab.org/gwasdb/gwasdb2/gwasdb2/go_trait/DOID:1459
